Organism: Homo sapiens
Source: Harmonizome dataset CCLE Cell Line Proteomics
Set type: cell line
Association: gene-cell line associations by differential expression of genes across cell lines
Measurement: protein expression by mass spectrometry

Genes (342):
BCL10, FBXO4, PIR, ZFP64, TECPR2, DPF2, ICAM5, UBXN2A, C19orf53, PDE8A, GSTM1, RNPC3, UBE2S, GMEB2, NUDT22, BYSL, MAP4, CAPZB, ATXN7, CYP1B1, NEIL2, URM1, MAPK13, BLM, PPP1R11,
TJAP1, CYB5R3, EPC2, SURF2, NFATC2, ANAPC2, MSL2, PPHLN1, MZT2A, KBTBD11, MRFAP1, UBE2D2, SEC24A, DDIT3, INTS12, PHF5A, RNMT, EEF2, PPID, SLCO4A1, STK38L, NECAP2, MOCS2, ARFIP1, MAP2,
TBC1D17, PDP2, PDCD2L, UBXN7, RXRA, CHAMP1, ADK, ATP5PD, H3C1, RGN, BPNT1, DUS1L, TBC1D10A, AFF3, YES1, DDX39A, ERCC6L, SLC38A1, APBA3, NBN, EFCAB7, SPN, NUDCD2, ZFAND6, NOL3,
PHYKPL, MTDH, SOS1, RRN3, ANGEL2, KRAS, PDZK1, CYSTM1, KYAT1, AZF1, BCL2, PLRG1, RASSF5, APBB1IP, EIF2AK2, TAPT1, EPHA7, HMOX2, LDHA, MYH3, DIDO1, ZFAND5, SIK3, DBNL, ZNF507,
SRSF6, ADAMTS1, HS1BP3, BRD8, PRKRA, USE1, FAAP100, LRATD1, MRI1, CPNE3, PXN, ZNF579, PSMD9, TRIT1, GPX3, MED9, C1orf174, ITGB2, ACAD9, DNAJC11, GABPB1, PHB2, ASPSCR1, PSG1, SPAG7,
SGCD, TUBGCP6, RIOK2, FASTKD2, GZF1, SAAL1, ZNF830, MAP2K6, CEP43, ARHGEF7, SLC7A6, TBCEL, UQCR10, XRCC3, RFX7, ZBTB14, KCTD1, UBXN1, APRT, MCM6, TONSL, GCLC, ENY2, EML2, XPO5,
L3HYPDH, PSMG4, VANGL1, UBE2I, ARL2BP, TPI1, YEATS4, CSTB, KRT35, SSB, H1-10, ELP5, MZB1, UBE2Z, WASHC2C, SAMD1, FIP1L1, GLCE, AHCTF1, HNRNPD, POLDIP2, LIG3, VPS37B, GCLM, CLMN,
PHIP, CAV1, YWHAZ, RNF113A, GGCT, ETFRF1, STEEP1, SUN1, YJU2, COPZ1, ZNF143, GOLIM4, ATP8B1, WDR43, PRIM2, DCUN1D1, NAAA, EEF1A1, DTYMK, OTUD7B, KBTBD2, INTS1, DNAJC15, TEAD4, FAM32A,
GBF1, RO60, ZNF346, TMPO, PPIA, RCC1, EPHA1, EIF3C, BAZ2B, KCTD5, SORD, AASDHPPT, NUDT4, PPP1R3D, CDC42SE2, PPA2, SLC25A40, DNM1L, ABT1, RASSF1, RBM10, TSC22D1, CTDSPL2, PSMD11, PTTG1,
CARM1, NOL7, DENND4B, CTH, VPS29, SLX4, AKR7A2, JARID2, IFT88, TYMS, PSMD8, PTGES3, INF2, BNIP2, RAB3GAP1, CERS6, CEACAM5, COPS8, EIF4A1, PITX3, KLF13, NAA50, NCKIPSD, EIF5A, ECPAS,
PCMTD1, BCAS2, BECN1, ILKAP, POLA2, ADI1, ZNF706, REPS2, CENPU, RCL1, RFC4, PHF21A, CTNND1, EML1, GAN, IPO13, PCBP1, PAPSS1, TEX10, NUP188, MRPS6, GPX4, CALD1, YY1AP1, ANXA13,
PYM1, CSNK2A1, ARFGAP3, SMARCD3, NFATC1, TRIM24, LYZ, RPP25, SMG1, HELLS, PMVK, ZSCAN21, ATP5IF1, DDT, EMC1, ANKRD44, GNPNAT1, STARD13, PAK3, MORF4L2, IDI1, PIAS4, TRIM65, SLMAP, ZMAT2,
MANF, PLXNA3, PAICS, PRORP, RCAN1, UHRF1, MMP15, UBE2E2, FLII, PASK, MYBL2, GLUD2, ZGPAT, EXOSC1, UBAP2, EPS8, RDH10, CHMP2A, ESRP1, GTF2E2, MAPKAP1, CHMP3, SLC16A3, CENPI, CD74,
SET, CMIP, CYP51A1, IDH1, DNAJC9, CRIP1, GATAD1, RBPMS, HJURP, TBCD, CT45A5, RIOX2, NHSL1, TUFM, PKN1, FIG4, PFDN5

Gene set: KNS81_CENTRAL_NERVOUS_SYSTEM
Glioblastoma cell line (Cancer Cell Line Encyclopedia)
Link: https://depmap.org/portal/cell_line/KNS81_CENTRAL_NERVOUS_SYSTEM
